Phenotype: Severely reduced left ventricular ejection fraction
Species: Homo sapiens
Database: Human Phenotype Ontology gene annotations
Description: A large reduction in the fraction of blood pumped from the left ventricle with each cardiac cycle. The normal range in adults is at over 50 percent, and a severe reduction is defined as less than 30 percent.
Identifier: HP:0012666
Synonyms: Severely reduced ejection fraction
Parent terms: is a Reduced left ventricular ejection fraction

Genes with this phenotype in their diseases (23):
- PSEN1 (presenilin 1): dilated cardiomyopathy 1U (OMIM:613694, 3/3)
- ALPK3 (alpha kinase 3): cardiomyopathy, familial hypertrophic 27 (OMIM:618052, 1/1)
- MRPL39 (mitochondrial ribosomal protein L39): combined oxidative phosphorylation deficiency 59 (OMIM:620646, 1/3)
- C10orf71 (chromosome 10 open reading frame 71): dilated cardiomyopathy 10Q (OMIM:621251, 1/5)
- EMD (emerin): dilated cardiomyopathy 3C (OMIM:301163, 4/4)
- FLII (FLII actin remodeling protein): cardiomyopathy, dilated, 2j (OMIM:620635, 3/3)
- LDB3 (LIM domain binding 3): cardiomyopathy, dilated, 2l (OMIM:621237, 3/3)
- TTN (titin): early-onset myopathy with fatal cardiomyopathy (OMIM:611705, 4/4)
- COQ4 (coenzyme Q4): neonatal encephalomyopathy-cardiomyopathy-respiratory distress syndrome (OMIM:616276, 1/2)
- RRAGC (Ras related GTP binding C): Long-Olsen-Distelmaier syndrome (OMIM:620609, 4/4)
- GTPBP3 (GTP binding protein 3, mitochondrial): Combined oxidative phosphorylation defect type 23 (ORPHA:444013, occasional)
- MYZAP (myocardial zonula adherens protein): cardiomyopathy, dilated, 2K (OMIM:620894, 2/4)
- NRAP (nebulin related anchoring protein): dilated cardiomopathy 2N (OMIM:621595, 6/8)
- GNPTAB (N-acetylglucosamine-1-phosphate transferase subunits alpha and beta): mucolipidosis type III, alpha/beta (OMIM:252600, 1/1)
- NEXN (nexilin F-actin binding protein): autosomal recessive dilated cardiomyopathy 2M (OMIM:621261, 2/2)
- DST (dystonin): congenital myopathy 29 (OMIM:621510, 4/8)
- BAG5 (BAG cochaperone 5): cardiomyopathy, dilated, 2F (OMIM:619747)
- MYH6 (myosin heavy chain 6): hypertrophic cardiomyopathy 14 (OMIM:613251, 1/1)
- LMOD2 (leiomodin 2): cardiomyopathy, dilated, 2G (OMIM:619897, 3/3)
- LAMP2 (lysosome associated membrane protein 2): Danon disease (OMIM:300257, 2/2)
- DSG2 (desmoglein 2): dilated cardiomyopathy 1BB (OMIM:612877, 1/1)
- CAP2 (cyclase associated actin cytoskeleton regulatory protein 2): cardiomyopathy, dilated, 2I (OMIM:620462, 2/2)
- TNNI3 (troponin I3, cardiac type): dilated cardiomyopathy 1FF (OMIM:613286, 4/5)
